PNMAL1
Homo sapiens, miEAA, NPInter mature

microRNAs (33):
hsa-miR-3134, hsa-miR-498-5p, hsa-miR-4259, hsa-miR-4279, hsa-miR-2053, hsa-miR-642a-5p, hsa-miR-517-5p, hsa-miR-1286, hsa-miR-589-3p, hsa-miR-2054, hsa-miR-1200, hsa-miR-619-3p, hsa-miR-1266-5p, hsa-miR-3132, hsa-miR-335-3p, hsa-miR-432-3p, hsa-miR-655-3p, hsa-miR-323a-3p, hsa-miR-1197, hsa-miR-3144-3p, hsa-miR-425-3p, hsa-miR-3179, hsa-miR-132-3p, hsa-miR-582-3p, hsa-miR-369-3p,
hsa-miR-154-3p, hsa-miR-452-3p, hsa-miR-1284, hsa-miR-212-3p, hsa-miR-552-3p, hsa-miR-597-5p, hsa-miR-542-3p, hsa-miR-1976
